GO term: lipid droplet organization
Species: Aspergillus nidulans FGSC A4
Database: Gene Ontology annotations
Description: A process that is carried out at the cellular level which results in the assembly, arrangement of constituent parts, or disassembly of a lipid particle.
Identifier: GO:0034389
Synonyms: adiposome organization; lipid body organization; lipid particle organisation; lipid particle organization
Parent terms: is a organelle organization
Child terms with annotated genes: lipid droplet formation (5)
Aspect: biological process
Evidence codes: IBA biological aspect of ancestor; IEA electronic annotation

Genes annotated directly (3):
- ANIA_00802 (phosphatidate phosphatase PAH1): involved in, IEA
- ANIA_04966 (seipin): involved in, IBA
- ANIA_07747 (bifunctional triacylglycerol lipase/ester hydrolase): involved in, IBA

Further genes annotated to more specific terms (5):
ANIA_00910, SCS3, ANIA_04992, ANIA_04208, cds1
